Androgen Receptor and Cell Cycle in Prostate Cancer
Homo sapiens, Enrichr library Elsevier Pathway Collection

Set type: genes taking part in a curated pathway
Resource: http://www.transgene.ru/disease-pathways/

Genes (17):
- CDC25B (cell division cycle 25B)
- CCNE1 (cyclin E1)
- MDM2 (MDM2 proto-oncogene)
- CCND1 (cyclin D1)
- AR (androgen receptor)
- E2F1 (E2F transcription factor 1)
- CDKN1A (cyclin dependent kinase inhibitor 1A)
- RB1 (RB transcriptional corepressor 1)
- CDKN1B (cyclin dependent kinase inhibitor 1B)
- HDAC3 (histone deacetylase 3)
- CDK4 (cyclin dependent kinase 4)
- MTOR (mechanistic target of rapamycin kinase)
- CCNA1 (cyclin A1)
- CDK2 (cyclin dependent kinase 2)
- CDK1 (cyclin dependent kinase 1)
- RBAK (RB associated KRAB zinc finger)
- CCNB1 (cyclin B1)
